Transcription factor: ZKSCAN4 (zinc finger with KRAB and SCAN domains 4)
Species: Homo sapiens
Database: ChEA3 tissue library, lymphatic
Content: genes co-expressed with the factor in samples of this tissue

Co-expressed genes (300):
RNF34, PRPF38A, PRIM1, SAXO6, HPS3, PPHLN1, ZCCHC4, FASTKD3, DUS4L, CRLF3, BRCC3, ZNF526, PDIK1L, DARS1, CEP72, ZBED8L, ZNF227, TDP1, ELP1, TADA1, SLC1A4, RAD1, ARL14EP, MSANTD4, ZKSCAN8,
ZNF671, MMS22L, GIT2, ZNF836, NMI, SLTM, ZNF691, LPXN, HNRNPK, CNOT8, HARBI1, TAMM41, EEF1B2P1, MRFAP1L1, TRAPPC11, CENPK, POLR3K, WDR53, ANP32E, SLC25A40, AGBL2, ZSCAN9, SLFN12L, C1GALT1, VPS33A,
APOBEC3C, DCLRE1C, STAP1, IRF9, SOS1, FANCB, KAT7, M6PR, FUT8, CENPL, ZNF33A, DMTF1, CNOT9, RAB39B, EMBP1, TGDS, HDHD2, CMTR2, CCNDBP1, RMI1, C18ORF21, KANSL2, MGME1, HCLS1, ZNF211,
IST1, POLH, SLA, HIF1AN, RBBP4, ZSCAN16, ARHGEF6, BUD13, EXOSC3P1, MED7, ZNF292, METAP1, ZBED10P, IL2RG, G3BP1, ETAA1, KCTD7, UTP18, AC013264.1, TTC31, CD96, TBK1, SKAP1, CCDC97, MTBP,
YWHAZ, PRAM1, OSBPL3, ZNF880, USP1, C10orf67, AAGAB, TRAF3IP3, ACTR8, MARS2, TRIM34, IRF2, RBL1, TCERG1, FSD1L, NAPEPLD, NCR2, FANCF, HTATSF1, SS18, ZNF184, DNAJC16, ZNF654, CDK5RAP2, EDC3,
MRM2, RACGAP1, SELPLG, NLRC3, ZNF501, SMARCAL1, RAC2, SPIN3, DNAAF10, DCAF4, ZCCHC8, TSEN15, RETREG3, NCAPG2, SNRNP40, TPP2, RPA2, RFC4, ACTR3, DCAF7, MSH3, METTL14, DDIAS, HELZ, LSP1,
RAD54B, SLC67A2, STK26, ZNF257, FIGNL1, SRCAP, SACM1L, RP11-295B17.6, ZSCAN25, POLR2B, CBLL1, SPC25, PMS2P5, TMEM156, ZNF317, CD53, LATS1, ZNF549, NCF4, ABI1, RBPJ, MRPL3, CRYBB2P1, CYREN, FDXACB1,
ACTG1P1, ISY1, LBHD1, KIF18A, HYLS1, BLOC1S5, SEC22A, RP11-526D8.11, C5orf22, SDR42E1, CD52, MPZL3, FAM120B, CCP110, CEP57, NDC80, RCBTB2, CASP2, ARHGDIB, FYTTD1, MAT2B, TRPA1, DR1, ZNF615, DCAF11,
TFF2, THAP5, PIK3CD, PCIF1, PIGF, PARP2, WDR76, USP4, UBXN2B, RPA1, DPF2, FAM111B, MITD1, ABHD13, TNFAIP8, PTPN7, CHEK2, HENMT1, MRPL9, RORC, STAT1, TSNAX, MOB3A, PPIL6, MIS12,
UBE2T, JAML, MYD88, CDKAL1, TBC1D31, HPRT1, ANKRD27, VPS41, ASTE1, BIN2, RP11-293I14.2, SINHCAF, IFNL1, PAK2, PSMB9, TCEANC2, CASP9, CEP135, CRACR2A, ARHGAP30, PTPRCAP, TRPM7, MIS18BP1, LDAH, RAD54L,
POLR3C, PARP11, TMED8, UCP2, DRG1, HSH2D, RAD51AP1, C10orf88, CRYBG2, PTPN22, ATF7IP, MRPL48, GPR15, SAMTOR, PSMD10, USP37, CXCR6, GPR174, CACYBPP2, DOCK2, RABIF, SETD4, APOBEC3G, MAPRE1, ZNF180,
FGD3, HCFC1, TRGV7, TRIM21, STN1, ZNF599, HTATSF1P2, LILRP2, ST3GAL5, ASB7, ALG6, GPR68, IL27RA, FAM217B, NCR1, TPMT, CEP83, OR4A14P, RFC3, SH2D1B, TEX30, USPL1, ACTL6A, SLU7, IL23A
